CITRIC ACID
Homo sapiens, DGIdb

Targets (5):
- ALDH1A1 (aldehyde dehydrogenase 1 family member A1): DTC
- KDM4A (lysine demethylase 4A): DTC
- NFE2L2 (NFE2 like bZIP transcription factor 2): DTC
- PKD2L1 (polycystin 2 like 1, transient receptor potential cation channel): activator; GuideToPharmacology
- PLIN1 (perilipin 1): DTC
